# SUPB15 HAEMATOPOIETIC AND LYMPHOID TISSUE

Organism: Homo sapiens
Source: Enrichr library Cancer Cell Line Encyclopedia
Set type: genes highly expressed in a cancer cell line relative to other lines
Resource: https://portals.broadinstitute.org/ccle/home

Genes (186):
ABCA9, ADAM30, ADARB2-AS1, ADGRF2P, AFF3, AHDC1, ALKAL2, ANKAR, ARID5A, ARMH1, ARPP21, ATF5, ATF6B, ATP4B, ATP8A2, ATRNL1, BLNK, BMP2K, BRF1, C19orf81, C1QTNF4, C9ORF38, CAPN3, CAPSL, CARINH,
CASP12, CCDC141, CCDC81, CD19, CD34, CD52, CD72, CD79A, CD79B, CDK9, CEACAM21, CLEC14A, CLEC2D, CLECL1, CMTM2, CPXM1, CRYBB2, CXCR3, DAGLB, DCANP1, DNTT, DTX1, EBF1, ERG, FBXW4P1,
FFAR1, FHIT, FLJ38379, FLRT1, FLT3, FPGS, FRG2C, FUT7, GAB1, GABRR3, GBP4, GCSAM, GIMAP4, GIMAP6, GLB1L3, GNG7, GP9, GPR146, GPR18, GUSBP11, HAR1A, HCG26, HECW1, HLA-DPB1, HLX,
HMHB1, HPS4, HTRA3, IGHM, IGLL1, IGLL3P, IGLV3-1, IKZF2, IL12RB2, KCNA5, KCNK12, KCNMB1, LAMA3, LAT2, LCN10, LCN8, LDLRAD4, LGR5, LGR6, LILRB4, LOC100128751, LOC100130357, LOC100130458, LOC100130503, LOC100505697,
LOC100505801, LOC100507043, LOC100507190, LOC100507193, LOC100652825, LOC286367, LOC286442, LOC339535, LOC574538, LOC641365, LOC641518, LOC728175, LOC728723, LOC732275, LRRC8C-DT, MACROH2A1, MAGEB4, MDM2, MEGF11, MIR600HG, MRGPRX2, MTUS2, MYH15, MYOCD, NCKAP1L,
NIBAN3, NKD2, NPY, NRG3, OFD1, OPALIN, PARP15, PCDH12, PECAM1, PLD4, POU4F1, PPHLN1, PRKCE, PSMA6, PTTG2, QRSL1, RAG1, RAG2, RASD1, RASGRP2, RCBTB1, ROCK1, S1PR4, SAP30L, SELL,
SH2D3C, SH2D4B, SLC22A16, SLC23A1, SLC35E2A, SLC35E3, SLC43A2, SLC6A19, SLIT2-IT1, SNX20, SP4, SPTA1, SUSD3, TASL, TBC1D10C, TBC1D31, TBL1Y, TBX21, TCL1A, THSD7A, TIFAB, TLR10, TLR7, TOP2B, TSPOAP1,
TTC7A, TTTY14, VENTXP1, VPREB1, VPREB3, VPS13B, XPNPEP2, ZAP70, ZNF107, ZNF626, ZNF70
